# lysinuric protein intolerance

Organism: Xenopus laevis
Source: Alliance of Genome Resources disease annotations
Evidence codes: IEA electronic annotation

An amino acid metabolic disorder characterized by the body's inability to effectively break down lysine, arginine and ornithine and by renal hyperdiaminoaciduria, especially lysinuria, and by impaired formation of urea with hyperammonemia after protein ingestion. It has material basis in homozygous or compound heterozygous mutation in the amino acid transporter gene SLC7A7 on chromosome 14q11.

Associated genes (2):
- slc7a7.L (solute carrier family 7 (amino acid transporter light chain, y+L system), member 7 L homeolog): implicated via orthology, IEA based on SLC7A7 (Hsa)
- slc7a7.S (solute carrier family 7 (amino acid transporter light chain, y+L system), member 7 S homeolog): implicated via orthology, IEA based on SLC7A7 (Hsa)

Identifier: DOID:0060439
Synonyms: dibasic amino aciduria II; Hyperdibasic Aminoaciduria; LPI; LPI - Lysinuric Protein Intolerance; SLC7A7-related condition
Parent terms: is a amino acid metabolic disorder
